Hematopoietic cells, Bone
Mus musculus, singleCellBase

Subtypes: Hematopoietic stem and progenitor cells
Papers: Mouse models of neutropenia reveal progenitor-stage-specific defects
Tissue: Bone

Markers, PMID 32494068 (2):
- Cd34 (CD34 antigen)
- Kit (Kit proto-oncogene receptor tyrosine kinase)
